Organism: Arabidopsis thaliana
Source: AGRIS AtRegNet (part 2 of 6)

DAP-seq targets, PMID 27203113, continued:
PIE1, AT4G30330, CIPK3, YUC1, CYP5, SIP3, HA3, AT5G18900, AT3G30280, PPa1, EMB3147, ARK2, FMO GS-OX1, LBD16, AT3G48230, MDAR6, AT1G28580, ABF4, STP2, YUC6, AT1G60095, AT3G18960, Nek7, RTFL17, ATE2F2,
ELF4-L3, AT2G03490, ADK1, AT5G36930, CRR41, AT3G07150, RIE1, AT5G05100, PUT2, HCF136, AT1G06020, AT5G26670, AT1G60783, PMAT1, AT5G20750, ITPK4, AT5G28773, AT5G67460, AT4G31615, AT1G69110, scpl30, EXO70H1, AT1G66900, AT3G15357, GRF3,
ABCI8, CRK16, AT4G30260, AT4G36430, GATA11, AT3G22100, AT3G42280, ATSAC1, emb2735, AT5G61590, HEME1, AT2G34357, BBX15, AT4G09647, AT5G19900, UGT74D1, AT5G53240, AT5G46300, AT5G18310, CYP705A13, AT4G07940, AT3G29260, AT1G11020, AT5G29060, AT1G36280,
SPC98, MYB84, AT3G19274, AT2G27980, AT1G19330, ABCD1, AT1G17285, BNQ2, AT5G04780, AT5G50220, AT3G01300, ARF12, RTFL15, AT2G43800, AT5G13181, PIP3, AT3G60070, LCR37, TBP1, AT1G71410, UBQ3, AT1G24256, AT5G46874, AT5G59732, AT1G44000,
AT4G37090, AT2G20595, MLP31, SMO2-1, AT3G60980, AT5G36200, IDD7, AT1G49210, AT5G06730, AT2G27700, MTA, NDPK3, EIN4, AT1G23040, AT3G46110, NADP-ME2, GASA1, AT5G15660, AT3G06610, FBS3, UBC30, AT3G62260, POLGAMMA1, AT3G30393, AT3G28020,
AT1G28390, RANGAP2, AT1G27610, AT5G21125, AT3G45775, AT2G30933, XBAT34, AT4G22160, TUA1, AT2G46662, AT3G57990, AT4G08630, AT2G17036, AT1G77122, AT1G31460, PRE1, AT2G03630, AT1G22420, AT1G50691, AT5G20610, AT3G21470, C2, AT1G45256, CARB, AT3G52470,
AT3G63360, AT4G06565, RTFL19, SRS3, AT4G38520, AT5G15120, AT3G52520, BRD4, BBX26, AT4G21705, ARI15, AGL77, AT2G16270, AT5G53020, AT3G02530, ATL15, AT4G27240, EDA5, AT4G13490, AT1G65750, AT4G20830, AT5G57035, AT5G12085, POP2, CYP71B7,
AT2G14190, AT3G18050, LSM1B, AT5G03310, AT5G05180, AT2G15160, AT2G13295, AT5G07620, INV-E, AT1G56415, DREB2B, AT1G75400, LHW, AT3G63006, AT5G41761, LOG3, AT1G64890, RALFL13, AT1G26558, AT4G32050, BGAL14, ECH2, G-TMT, AT3G22810, DSEL,
AT5G29560, XCT, SWEET6, AT5G09370, AT5G09462, AT4G11910, ERA1, CYTC-2, NAKR1, AT2G40400, AT4G05030, AT5G25290, AT1G02990, AT1G02460, SEP4, IMPA-6, LDL3, AT3G45243, AT1G36495, AT4G09462, AT5G60760, PRL1, AT5G05790, AT2G25760, AT5G54067,
BCAT-1, EHD2, TSC10A, AT4G32670, AT1G13370, AT3G30721, VAMP727, AT3G30737, AT3G51670, AT1G75394, AT3G58320, UMAMIT29, AT2G46640, AT1G50100, AT3G30867, AT1G80610, AT2G03250, AT5G60460, AT3G60260, DA1, AT1G75800, Tic62, AT5G23027, AT3G50665, AT2G07811,
FUT9, AT2G34110, AT5G01910, AT2G05935, AT5G02550, PERK2, bZIP43, AT4G18900, AT4G23530, STI, MRD1, HAT1, SHY2, AT2G07470, AT5G07030, EIR1, AT2G22730, HSPRO2, AT4G34090, BR6OX2, AT5G64690, AT3G61111, AT4G11790, ATL2, KRP2,
AT3G23060, AT1G77290, AT5G60964, AT1G64142, LRR XI-23, AT5G51190, AT1G18490, BETA-VPE, AT5G07590, UGT73D1, AT5G09210, AT1G29290, AT5G56690, RABA4C, AT4G12750, AT5G65920, PERK8, CLT2, CLC2, AT3G49450, PROT2, AT5G22430, VPS34, AT3G13950, AT1G27660,
AT5G44570, NRT1:2, SBP3, AT3G42712, CYCD3;3, BG5, AT3G60310, AT5G14495, AT3G23480, ROPGEF5, EXPA10, AT1G16220, AT4G39700, AT1G06550, AT3G07260, ILL1, AT4G36210, AT2G25185, AT2G14045, AT1G72140, LON1, AT1G69170, GALS3, AT3G29220, NUDT20,
AT3G31401, AT1G05450, AT1G65050, UGT76E1, AT3G56230, AT4G29750, AT3G18300, HSP91, AT5G28865, AT1G12720, AT5G04310, AT4G25330, XLG3, AT2G30660, SYP124, AT1G70505, KUP3, AT1G12930, 5-FCL, AT1G50920, AT3G29520, DDB1B, GLP7, AT1G05577, AT2G16710,
AT5G15340, AT1G78095, AT3G33058, AT3G42542, AT2G47670, AT5G46915, AT2G07742, AT3G23930, AT2G32280, AT5G60820, OTP43, PIP2B, AT5G33259, HWI1, AT3G55720, AT3G29280, AT2G36410, AT1G66070, AT5G42910, AT1G73930, AT1G36927, AT1G33840, AT1G35290, AT1G47410, AT5G60530,
AT3G30335, AT3G52360, AT4G12190, AT2G14160, AT1G36406, AT3G51710, AT1G06360, LSD1, AT2G27940, AGL62, BSK6, AT5G29058, PAD3, NIP5;1, AT2G46890, AT1G63835, AT4G09432, AT4G14360, EXO70H4, scpl46, AT1G70110, AT1G60670, FBP7, SEP1, SMC2,
HYD1, ENODL18, SAP7, AT1G03270, AT3G32387, FBA2, AT3G49060, AT2G07270, AT1G73180, TED4, AT1G03890, AT1G10652, NRT1.8, AT5G37790, AT3G15690, AT1G04290, SUN2, BOR5, AT3G01085, AT4G19760, AT4G33480, GLIP7, AT3G20010, AT5G45540, AT5G56960,
AT4G19450, AT5G28535, AT5G05220, AT4G33800, AT4G22214, AT3G04903, AT5G29029, AT3G21320, PGSIP3, AT1G09650, AT3G11850, AT1G33910, DREB26, CPK32, EXP3, MEE66, PSI-P, AT3G60040, AT4G07936, AT4G05150, IPP1, AT4G19050, AT5G03020, AT2G13750, AT5G11780,
AT1G70080, AT3G45851, AT2G40110, DIM1A, AT4G10890, CYP710A4, AT1G05785, TOZ, AT5G42655, AT5G24250, AT5G38192, AT3G51230, AT3G16010, AT1G65352, AT3G05345, HIPP20, AT3G15410, AT3G03060, AT1G09880, AT2G10253, VSR6, AT1G22950, AT1G71710, AT5G23470, AT1G58280,
AT2G12646, PPa3, ATXRCC1, AT3G02640, YAB2, AT1G42350, AT5G53140, AT3G08990, AT1G23240, AT4G19750, AT4G18840, XTH11, AT5G04500, AT5G49800, AT1G58265, AT1G19370, AT5G42660, AT2G06140, GSNAP, AT1G48360, AT1G78865, AT5G26280, SK8, CYT1, AT5G39473,
CBL10, MIR173, AT1G66610, AT3G60800, AT2G31210, SAUR9, CYP86C2, AT2G22050, SS1, AT2G43420, AT1G16670, AT5G61950, AT5G28950, PA2, UPL6, AT1G43897, AT1G47690, ADT2, AT5G07940, AT5G16200, AT3G28830, AT5G37240, AT3G21330, SPP1, AT2G13463,
AT1G36730, AT4G08593, SUVR4, AT3G14185, AT5G03610, AT1G05562, AGL80, AT3G05936, AT3G26770, Cpn60beta2, ABCG18, SPL9, AT5G18940, AT5G20970, AT1G02610, ABCA1, LSP1, AT4G17800, LEC2, AT3G25510, CNX5, AT1G70250, AT4G05260, ArRABA1h, AT5G61890,
PUM8, SCPL27, XRI1, AT5G23480, AT2G03700, AT2G03650, MRLK, AT1G03365, PPC2, AT4G40011, AT2G39860, AT3G53990, ATL8, AT4G36470, AT4G03364, AT3G16650, AT1G41810, AT2G43760, GPAT6, AT2G05560, NRPA2, WRKY51, AT1G29830, CDT1A, TRB3,
AT5G28140, AT3G55390, AT3G13590, TLL1, AT3G44783, AT2G40720, AT5G41110, AT5G35118, AT3G01175, AT5G65250, AT5G27650, AT2G45434, AT5G20060, AT2G32000, XTH17, MIR405b, AT1G35510, AT2G10530, AT2G40995, AT1G50603, PAO4, AT1G76910, AT3G22723, AT2G41440, AT5G49990,
AT1G68700, NTL9, NP2, AT5G47690, NIP3;1, AT4G03816, AT4G03775, CNGC5, AT2G26100, MYB14, AT1G50570, AT2G32030, AT2G45126, AT5G27345, AT5G34867, AT5G46580, AT4G07932, MIR319c, AT3G17350, AT3G18600, NPY4, AT3G26110, HTA11, RTFL1, AT2G22482,
AT5G38170, AT4G32020, AT5G09780, AT1G53330, MLO7, GF14 PHI, TCP20, AT1G53625, CYP705A5, AT1G02260, AT1G69526, AT4G13210, AIL6, UGT80B1, MIR172d, AT3G48380, AT2G14793, AT1G69210, RAV2, NAC001, AT3G46600, AT4G28811, ATLIG4, BIN2, AT4G18260,
CIPK4, AT5G01170, WRKY21, AT3G57360, PP2-A8, PPOX, GATA7, CYP96A1, AT1G64010, LUL3, AT5G38100, AT3G43420, AT4G18340, AT1G32090, AT3G29175, AT4G03920, AT1G48145, AT4G19520, AT1G78250, AT2G04115, AT1G68810, CMT2, AT4G24610, AT5G03330, AT2G28140,
AE7, AT5G55860, AT1G32780, RPL18AA, AT5G19875, AT2G36895, ABI2, AT4G09620, AT5G40470, AT3G15450, SNRK2.7, GATA6, AT3G52240, AT2G04870, AT3G22980, CID4, AT1G48180, RAD4, XBAT31, AT5G47430, AT3G50301, LCR50, AT3G04840, MYB60, AT4G08910,
AT1G36990, AT5G12970, AT5G01715, CHX20, AT3G45755, AT5G55565, AT1G25510, MIR778, AT5G59260, AT3G07940, AT4G16380, AT5G59450, PEX12, AT1G49475, AT5G35110, AT2G45820, AT4G09300, AT1G66450, CMPG2, AT3G45800, AT3G03510, RLP14, GBF6, AT3G10130, AT2G36110,
AT1G31772, AT3G46585, AT3G09830, DML2, AT1G26790, AT1G45165, MAKR1, WRKY8, AT4G16560, AT1G01400, AT5G55720, AT5G27220, AT5G49380, AT2G03750, PME31, AT2G17723, AT3G11230, AT3G25480, LCAT3, AT3G13000, AT1G07750, TRM26, KNATM, AT3G25573, AT2G15025,
AT4G14900, AT4G07869, AT3G27831, AT2G40480, AT5G23350, AT1G20820, AT3G14075, AT5G59020, AILP1, AT1G28020, AT3G22410, AT1G22730, AT3G30724, SIAR1, AT2G06390, AT3G56250, AT3G21570, SFP1, AT4G27745, APC2, AT2G35850, SIG2, AT3G54925, NAC070, SRG1,
AT4G28330, AT2G38820, SMU1, CYP77A4, AT2G42460, AT1G16310, AT5G61990, AT1G57710, AT1G34575, ABIL1, CRF2, ANT1, EDA24, AT2G42640, AT4G05590, TCP2, TPS2, AT2G02600, AT1G53180, SERAT3;2, AT2G13335, AT2G35260, DFC, AT5G37380, AT5G29635,
NHO1, AT2G11030, WRKY36, AT1G06515, AT1G59780, AT5G32702, AT4G06530, Hrd1B, CCD8, AT4G11410, ARGAH1, AT4G38660, AT5G32522, AT5G03140, AT4G11990, OLEO3, AT4G34420, AT2G15010, AT1G36530, AT5G26262, AT5G63620, RL4, AT1G57775, iqd32, NAC099,
AT4G24310, AT3G59190, RAD54, SAG21, AT4G12115, AT5G38350, AT1G59790, PYL4, AT3G03150, INVH, MMT, AT2G04070, AT5G46080, AT4G19220, AT1G63140, AT1G53980, CLE7, RPL, AT3G14320, AT2G22520, AT5G52700, SLT1, AT2G24255, AT3G60080, WRKY49,
LCR67, DAW1, AT5G17080, AT4G26620, AT1G03240, AT1G07030, AT1G04840, AT3G17850, MIM, AT5G28894, AT5G22660, AT5G34960, HDG8, LBD40, NF-YC11, AT4G14060, AT1G68490, AT2G06875, PAL1, RCI3, LPR1, AT5G10504, AT3G11402, AT1G04360, H2AXA,
AT3G57220, AT1G36110, AT4G05140, HHP1, AT1G78450, HSFA9, AT4G30630, NAC004, GAD3, AT2G37950, AT3G22870, AT4G04601, AT2G19893, AT4G35110, AT1G80130, AT4G33420, AT1G69840, AT3G28850, HINT4, ERF73, MSL4, YSL5, AT3G42990, AT1G64760, AT3G28800,
AT3G49720, AT1G14630, AT5G28642, AT1G64625, AT1G61105, AVA-P4, AT5G61190, CLE42, CYP706A4, AT2G40710, AT2G41910, RLP7, AT3G05905, LCR68, DDF1, HB53, AT1G27040, AT2G31110, AT3G54802, CIP111, FP3, AT4G08263, PUB8, AT5G19830, AT4G19720,
OXS2, AT1G10610, VDAC4, AT2G14500, ARI13, AT1G02681, AT5G23250, AT1G10410, QWRF8, AT2G05540, AGL13, UBP16, AT5G20840, AGP10, AT5G07580, AT3G14830, AT1G35190, AT1G68040, AT1G45832, AT1G27190, AT3G19940, KNAT7, AT2G01970, AT3G16120, AT4G25692,
AT3G17845, AT5G47610, TOR1, TBL34, GATA12, AT1G21327, KOM, AT5G19720, AT2G16730, TSBtype2, BSK8, AT1G51930, AT1G01830, DMP2, BGLU17, AT1G49230, AT4G20095, EP1, TRM20, AT1G34545, LEW1, AT2G03932, UBQ12, AT1G25260, GLR2.5,
AT4G37235, AT1G60590, AT4G11120, AT4G10320, AT2G16510, AT2G11970, AT5G37750, STY17, AT3G45460, AT5G36925, AT2G02830, TCH4, ASPGB1, TOM3, AT1G20735, NIP1;2, OEP37, SCE1, AT3G30281, AT2G18840, AT1G53039, AT2G34730, AT2G33510, GATA14, AT4G12280,
AT3G62336, ABCG21, MYB4R1, SDG38, AT1G75490, BIM3, VIIIA, ELF3, PRF1, AT1G55840, AT5G24890, AT1G20800, AT4G04390, NF-YB13, AT1G06149, AT5G40720, AT2G28410, AT1G32670, AT1G05730, AT1G10095, LOJ, MAPKKK14, AT3G48344, VIP4, AT3G30214,
SUS3, WOL, AT3G10845, AT4G20340, CCD7, NUDX15, AT5G05640, AT1G42924, ARF1, AT1G61165, TFIIB, AT3G07380, AT3G43095, ALDH2B4, AT1G69760, AT2G05600, AT2G20724, AT5G28300, AT1G66870, AT5G09460, SYP122, ATRBP45C, AT3G58630, AT1G61260, AT1G37113,
AT3G14710, RALFL27, UNE4, HAI1, AT5G26617, AT3G14820, AGP31, AT5G64250, KING1, BETA-OHASE 2, AT5G51510, AT5G14710, AT4G33160, AT2G42470, ECS1, FHY3, AT1G34750, APRR6, UGP1, AT4G13130, CDC5, NUDT4, HB5, PR5K, AT1G16640,
AT2G39040, AT1G36290, AT5G40100, AT2G45460, AT1G66460, emb2458, AT1G48210, AGL94, MTACP-1, AT2G40500, AT2G22320, AT5G59070, AT1G65875, AT5G50180, AT5G01881, AT1G19160, AT3G58210, AT3G59580, AT5G27510, AT3G03700, GSL8, IAA12, ICK6, AT5G49110, AT1G68140,
AZG2, PUM11, AT3G05900, UGT87A2, AT1G28740, BOP2, AT3G48980, AT5G24340, AT5G10210, NET1A, HCF109, SRS7, CHR38, AT1G49050, AT4G07515, AT5G46871, AT4G09640, PPCK1, AT5G39581, WRKY69, AT2G28080, MIR161, LYM1, AT2G38150, AT5G44660,
AT3G49142, AT3G11450, ELF5A-1, AT3G06019, AT5G35725, MNS2, CYP81D4, AT5G58900, AT4G37830, AT2G15325, AT3G44171, AT1G47625, FLS3, AT2G33796, AT1G12630, AT3G48180, AT5G31572, AT5G28545, VPS54, AT3G06200, CERK1, WRKY15, AT3G43980, IAA2, AT2G38240,
AT3G11385, AT1G34046, AT1G32920, GSTT2, AT3G04660, AT4G29450, AT5G58495, AT3G54750, AT1G34160, AT2G27270, SRS2, AT3G49930, AT1G52615, MSL10, CYP97A3, AT1G33660, AT5G66815, BT1, TIM9, AT2G47970, AT1G12250, RABG3B, AT5G39980, AT1G12000, AT-HSFB2B,
AT3G54360, AT3G24780, FBH1, AT1G33450, NIH, ZW18, AT5G44520, ELF4-L2, KUP11, AT2G19530, AT3G11690, AT5G39995, NTF2B, AT1G59722, AT5G37860, CCS52A2, APK2B, AT1G04900, AGL44, SWN, AT1G12080, AT2G17760, AT5G01740, AT5G30584, AT3G42251,
AT5G18550, CYP71B21, AT4G01020, AT1G43886, AT5G51840, AT1G33102, AT3G44780, DRNL, AT2G27130, AT2G33205, LPP4, AT5G24070, AGL95, PSK6, AT1G36350, CB5-E, AT5G25280, AT1G05894, AT1G47910, AT4G24290, AT5G58540, PRK4, AT5G61345, AT1G64385, AT1G02600,
AT3G58050, AT2G06750, AT3G27886, AT2G13300, PRIN2, AT2G41590, UBC20, AT3G28945, SLAH4, DME, AT4G15140, AT2G25920, SERK2, RAC10, AT2G03934, AT4G21903, FLA2, AT4G39790, AT5G08440, AT1G53800, AT5G44300, AT3G17750, ARF3, PRK5, ACS2,
AT3G28650, FER1, AT5G47730, LTP12, AGD6, AT1G30760, AT2G17240, AT4G10201, ABCG22, AT2G12410, AT3G22490, AT5G21090, HEC2, AT2G04060, AT3G44070, AT4G02760, AT4G30690, AT5G40060, AT5G08500, AT3G30875, AT3G03070, MPK14, AT3G45400, AT4G19890, IQD28,
COL5, DUF4, PAP10, CSY5, AT1G42450, AT5G60470, AT1G21560, HMGB6, AT1G29310, CB5-C, GTE7, AOX1A, AT3G29634, AT2G42860, AT3G30110, AT1G69070, AT5G50900, NRPB12, AT5G17470, IGMT5, AT2G30710, AT3G25640, MUB4, AT3G50730, CYP71A24,
AT3G11860, AT1G20132, MUG6, AT3G13630, CLA1, AT5G16720, AT1G13230, AT2G27340, AT1G27180, AT3G51090, GATL2, AT3G23740, AT5G17140, RGE1, AT1G33200, AT1G45030, SEC6, BASS2, AT2G21510, AT4G08868, AT5G28515, AT5G25520, AT4G29950, CRF7, AT1G17930,
AT1G22810, SDD1, AT3G18940, AT4G09040, PIN6, MYB40, AT3G52440, LCR35, AT1G01305, AT1G25500, EDA34, ECT3, AT1G03280, AT4G39600, AT5G60520, AT5G17270, HLS1, AT1G56700, MIR414, MYB54, AT1G53120, AT1G74205, AT5G66290, AT4G37690, NAC020,
AT1G56400, AT1G47400, AT1G69610, PUB25, AT2G31981, PHI-1, AT3G02555, AT3G17100, AT2G33400, AT4G19430, AT3G11405, AT2G44220, AT1G65845, GSA2, CDSP32, AT1G21610, AT1G53350, ABCB28, AT1G43997, AT1G74875, AT1G59885, NEK6, AT2G10040, MYB68, AT2G36200,
AT1G07210, AT2G34750, AT2G32788, AT5G38310, ACR12, AT5G42350, KTF1, B120, ABF1, AT2G05580, RR24, AT5G18980, AT5G66340, AT2G36170, AT3G02315, ORP4A, AT4G32510, AT3G17580, RGP2, AT2G05985, AT1G23170, AT1G61240, VIP2, PRXR1, AT5G36275,
EIL1, SIM, NAC012, CYP71B36, emb1187, AT4G11440, TBL1, AT3G62380, AT2G35570, ASHH1, AT1G18265, AT2G46375, AT2G43150, AT5G62780, RCK, AT2G35730, ABCB4, SLAH2, AT4G03063, EMB3123, AT1G62970, AT1G64870, AT1G22660, AT5G19070, AT5G65260,
AT4G32440, AT2G21550, AT3G55290, AT3G01310, AT1G12330, NCLPP7, AT2G29270, AT1G22767, AT1G14130, FRO8, APG7, AT2G31625, AT1G15772, NF-YB8, AT1G20270, AT4G14743, AT3G59940, CYP38, AT1G17940, AT4G16660, CLE19, MSR1, AT2G11620, AT2G14440, PIL5,
AT3G26430, PRAF1, GIK, ZYP1a, AT2G45810, AT1G34047, AT3G60450, AT4G12825, AT5G23970, AT5G10780, AT2G23672, WLIM2a, AT5G05030, ARP4, SHM7, AT4G23670, AT2G05410, NIK1, AT1G70040, BT2, AT5G18403, AT1G31910, PP2-A13, SCRL16, AT5G01445,
AT5G46610, GT13, AT2G02190, AT1G07170, AT5G49900, ARAC9, SON1, NAK, AT3G51930, AT3G16180, TOE2, AT3G09310, RPB5E, AT4G16765, PAPP2C, AGAL1, AT2G37470, AT1G67340, AT1G15450, AT4G32950, AT5G09850, EMB3144, AT4G10500, AT1G20720, MES5,
AT1G52315, AT5G01120, AT3G50505, AT2G40260, AT2G15580, CXE17, VHA-A1, MIR858a, AT3G46220, AHP1, THO1, AT1G43040, AT5G43200, AT1G53360, CUC2, AT1G22290, AT4G24175, FAR4, AT3G05193, AUG6, AT1G58460, AT4G09340, AT3G07180, AT5G59660, AT3G30600,
AT4G08072, AT1G76892, AT3G24420, AT1G49200, LPPepsilon2, AT3G49300, AT5G02700, RTL3, AT5G01850, SPP, AT2G26110, MYB17, MIR825, ZPR3, AT5G17730, AT3G07700, AT5G40750, AT5G40300, AT4G31060, AT2G19240, AT1G14686, AT3G58240, PHT1;5, AT3G29515, CPZ,
AT2G26030, AT1G44674, AT1G26762, AT5G17390, GLL22, AT1G78930, G18E, AT5G51740, AT5G35914, AT2G37370, AT2G36670, AT4G21060, AT3G51750, ADT4, AXS2, PYL13, AT4G27560, AT3G30456, GATL10, AT5G41550, AT1G58410, AT3G27415, AT3G33080, AT1G51830, AT4G10190,
KCS18, NRPB8A, PSBW, PIP1C, TSA1, AT1G70550, AT1G31380, AT3G04000, AT1G77930, AT3G22220, GAUT11, AT3G21540, AT5G30420, AT1G11175, OVA1, AGL89, AT1G12120, AT1G55928, ABCB12, AT4G17960, AT5G22780, AT4G07408, AT1G75480, AT5G66950, AT2G19420,
AT3G63340, AT1G73820, AT5G42680, AT5G62820, ROS4, AT1G06420, AT1G62370, BPC7, AT4G00305, AT2G38510, AT4G28650, RLP29, POL, AT3G04150, AT5G35930, AT2G18490, AT3G53320, iqd15, COPT6, APD1, AT4G16444, AT5G51790, AT4G07330, AT1G12500, KAB1,
AT5G19130, WRR4, AT5G09876, PUB45, scpl23, AT3G43402, ROXY1, AT2G28605, AT4G00872, WNK3, PIRL2, CHR17, ALIS1, GAE4, bZIP70, AT5G32825, AT2G11345, CYP76C6, CYP81D11, AT1G56553, AT5G62960, BLH6, CYP84A4, RSL2, AT3G07025,
AT4G18930, UBP1B, AT5G13810, GATA9, AT2G31215, AT5G17650, AT5G04320, SPL14, FUS5, AT3G26910, ETC1, AT5G15220, AT1G70000, TRM27, AT2G16005, LRL2, AT4G07786, AT5G06805, AT4G00980, AT4G12790, AT1G31900, TAS3, ACP5, AT3G07810, SK13,
AT5G15700, AT3G02060, AT2G30320, AT2G42370, AT5G47818, SUB1, AT5G18525, AT3G50520, AT2G13363, GPT1, STP6, ERG28, AT5G28240, AT3G43710, AT1G41755, MKK3, HB-7, AT4G33980, AT2G27770, AT4G27660, HAC5, UBC26, AT4G16240, AT4G11030, KAT3,
AT2G28780, ABCA11, GPDHC1, AT2G25500, MEKK3, AT3G09990, AT5G28927, WRKY48, AT5G08390, AT5G01970, AT1G70120, MYB55, AT2G30220, AT2G43090, AT1G53950, AT1G61180, HEB1, AT1G49990, AT1G17665, AT5G32002, AT3G54120, MIR447c, AT1G06450, OVA4, SUVH9,
AT3G07274, PBRP, AT3G59750, ATK3, AT5G59230, DOF2, AT1G08270, RING, AT4G03285, AT5G65880, MLP165, AT5G63630, AT1G36210, AT5G36260, AT5G30060, ROP9, AT5G65440, AT2G47570, AT1G66235, AT1G08160, AT5G62576, IDL1, ANX1, PP2-B4, AGL66,
AT3G20015, SRO5, AT2G29660, CKI1, MYB16, AT5G60142, AT1G17610, BIP2, AT3G55420, ATG12A, AT2G22750, AT1G52560, AT4G08176, ARR6, GPX5, AT1G50730, AT1G63080, AT1G63470, AT5G35050, PMDH1, LPLAT2, HVA22H, PUB13, TPR12, GIS,
AT5G38037, AT5G11010, AT2G05786, RHA1, AT1G35200, HB23, AT1G78310, LpxA, PYE, CHL-CPN10, AT5G13620, AT3G47490, AT1G29785, AT5G06043, AT2G31930, AT2G19850, BAM2, AT2G07791, AT3G13480, AT1G47780, AGO3, ARP9, AT3G13250, AT5G28765, AT5G49430,
HMGB3, AT5G41120, AT5G52550, AT5G06180, MYB118, AT1G55710, AT5G47980, AT5G03870, AT1G27690, AT1G15370, AT3G56870, SCPL34, STZ, RALFL24, AT2G31920, PS2, AT3G02290, AT1G80810, AT1G76400, AT4G37705, AT3G62529, AT3G27150, AT5G01090, AT5G23180, AT1G25320,
ACA1, AT3G32925, AT3G12870, YUC5, SSI2, EOL2, AT2G25570, LINC1, AT2G41905, AT5G55440, AT3G32040, AT2G02400, TOPP6, CYP72A8, AT1G34042, AT1G73875, AT3G16350, AT3G12900, EFE, NF-YB1, RMI1, TUB8, AT5G45720, HXK3, AST56,
AT1G21060, RR22, AT1G05291, AT4G24700, AT2G35280, AT5G67200, ABO3, NTRA, AT2G07170, AT2G04050, AT3G12430, AUG4, AT3G19370, AT4G18440, GLUR2, AT1G06590, AT4G07740, AT5G29975, AT1G71828, NIC3, NUDT17, AT1G20390, AT1G68970, AT5G56240, MSRB9,
AT1G36010, WDR55, AT1G17410, AT1G02391, AT1G15757, AT3G43450, AT3G45070, AT1G09410, AT4G31410, AT4G19095, AT5G35341, SCL14, AT1G54750, AT4G15120, ALL1, AT2G30690, AT4G36230, AT3G52800, AT2G02050, AT4G07770, AT5G51300, AT3G12760, AT5G07490, AT5G41400, AT5G28670,
TRFL3, ETL1, MC6, AT5G12220, AT1G52700, AT2G43795, AT5G35800, AT5G59110, AT5G19250, AT1G75460, AT5G17840, AT1G78070, AT5G37445, CKL6, AT1G20640, CLE25, MYB62, AT5G32616, MYB116, AT3G50040, PYRD, ARD3, AT4G20030, AT3G10330, SPA2,
EXT13, AT5G37870, MYB61, LPAT4, TPL, AT5G18065, MRN1, MIR447a, AT2G18920, NGA1, AT1G48610, AT1G21320, AT2G16905, ZFP8, AT5G04680, AT1G35660, IPK2BETA, AT1G59710, AT4G27220, AT5G62910, AT2G15240, AT2G23950, CEL2, AT5G63260, SLP3,
PRMT7, AT4G25790, AT3G15010, RGD3, CPK13, MAC3B, AT3G61160, AT3G07310, RGF2, AT2G21480, CYP90D1, AT2G32295, AT1G26730, AT5G53410, AT5G43240, AT5G23510, AT2G02770, AT2G28940, CYP706A6, CRR6, VPS41, GlcNAc1pUT2, KAN2, UBP17, MYB9,
AT4G20970, AT1G47370, AT1G10020, CYP81D5, BGAL5, AT3G46690, DAR4, AT1G68380, NF-YB7, AT1G04680, AT2G36854, XTH32, IMPA-5, AT5G42265, AT5G67430, AT5G57330, AT1G29190, AT1G27670, AT3G52500, AT1G78180, RMA2, ACT8, NET1C, AT3G04855, AT5G26610,
AFB4, AT2G14860, AT5G23200, TMT1, AT1G36100, AT4G14740, AT5G22791, AT5G05310, AT1G36770, emb1138, ATMDAR2, AT4G07933, AT5G66430, TSD2, AT1G59550, AT2G16450, AT4G16040, AT3G06590, AT4G33760, AT2G21210, RPS6, HOS15, AT3G45095, AT5G18260, AT3G02010,
AT4G29090, AT4G31450, AT1G36035, AT1G75600, EIF2 BETA, AT4G37022, PCS1, AT1G24560, AT4G23840, VEL2, AT4G07675, AT4G27480, IQD13, AT2G36355, AT2G14843, AT4G36080, EMB2773, TOR, AT1G26799, AT3G05327, AT1G11925, alpha-ADR, AT2G02060, POLH, AT1G34060,
RLK902, ATBETAFRUCT4, RTFL14, AT1G29650, AT1G01880, AT5G57655, AT1G75610, CYCA3;1, AT3G31370, AT5G48800, AT4G07430, AT2G39560, GDU2, AT5G18770, AT5G12910, AT3G30160, TRFL5, AT5G12110, AT1G13195, AT1G28630, FH6, TPPG, AT3G22160, AT5G59940, AT3G26880,
AT1G66210, ERF-1, TPS5, AT1G78170, AT4G30760, AT4G25620, MIR159b, AT2G12385, AT5G06010, VPS24.2, AT5G23665, AT1G04500, LARP6a, HO2, AT5G11750, AT2G11220, AT5G42620, AT2G32820, AT3G06970, AT5G35810, AGL33, HEC3, AT3G44970, AT2G07510, GR-RBP1,
ZIFL1, SDG25, AT2G29510, AT5G53090, AT2G37980, AT5G64552, AT5G55830, AT1G47730, AT2G42930, AT2G13469, AT1G41860, AT5G03390, AT1G19320, AT1G12805, AT1G57906, GDCH, GRP3S, AT4G04200, RABA1i, AT1G35255, AT4G09150, AT5G45350, AT2G15720, AT1G76580, MYB102,
AT5G32654, AT1G36250, AT5G60710, BSU1, AT1G68950, AARE, AGL54, ATSK12, AT3G52640, AT1G67660, AT5G36160, AT5G10820, ARF2, ABCI10, CDKC;1, GAUT14, CSLB03, MAP70-1, AT3G52900, AT4G37820, AT4G12890, AS1, AT5G52770, TAS1B, bZIP16,
AT5G37330, EMB2423, NRS/ER, AT5G57070, AT5G45030, AT1G77095, AT3G62422, AT5G52552, AT5G37900, EB1B, AT1G21975, AT3G63230, AT3G29769, AT3G57310, NOL, GSTL3, LBD18, AT1G50450, NAM, AT5G11660, CSLG3, AT3G61020, AT5G44565, SCRL9, CSDP1,
AT4G19940, AT1G72010, PCK2, CYP51G1, SARD1, AT4G03565, AT2G40008, AT4G10930, AT5G04730, AT4G33820, AT4G03038, AT5G51080, AT1G67900, AT5G18600, AT5G35880, CHX18, AT5G40140, LPP3, AT4G08570, AT3G59150, AT5G54210, AT2G37520, AT5G42670, ECT1, AT2G47440,
AT3G07890, AT1G69900, AT3G20395, NAP1;3, AT2G20380, AT5G33381, AT4G39840, AT5G58920, GRF11, AT2G21190, BGLU11, AT1G79240, MIR413, AT3G56810, AT5G53080, CAX2, DELTA-OAT, SEC61 BETA, GAUT1, AT5G51360, AT3G17715, AT1G71420, MES12, AT3G43357, AT4G23860,
AT1G24310, AT1G70944, AT3G16600, AT2G05765, AT4G00880, AT1G44125, WAVE2, WRKY61, AT3G05640, AT2G05550, PRR2, TTL, AT5G59990, MYB80, AT5G60800, AT3G44605, SCO2, AT3G59350, AT1G17360, IREG1, AT2G46100, AT1G20135, AT4G27870, AT5G41640, AT4G37660,
KIPK, PDAT, FLA5, AT3G19100, AT3G44010, AT3G25727, AT2G30620, AT3G44080, AT3G50370, HISN6B, AT2G36724, AT3G30719, NUC, AT2G14510, GR-RBP6, MMZ2, MST1, AT5G48675, AT1G32415, AT4G25040, AT2G05780, CCT, AT3G44760, AT5G46900, AT1G07690,
AT5G44960, MORF9, AT2G16200, AT5G35960, AT4G00250, UMAMIT45, AT2G34080, AT3G20930, RPS10, LGT8, AT2G32580, LP1, EXO70D1, ZPR1, AT1G34010, AT5G06370, CPI1, AT4G12432, AT5G09840, KMS1, DEG14, AT4G36270, AT4G01960, AT2G07155, MT2B,
AT1G72200, AT3G29270, AT5G41920, PEX6, AT5G17600, SYP31, AT4G24200, AT3G57958, MYB105, ABCB2, AT2G06235, ty2, DGK2, AT4G32780, AT1G50060, AT2G34530, AT5G28970, DGK6, AT1G57600, AT1G61095, MEE55, AT1G68630, ACX5, AT3G59130, SERK4,
AT1G22610, AT2G05240, SUB, PDIL5-3, AT5G40150, AT3G14172, AT5G21950, AT2G06562, AT2G25480, AT4G15390, RGLG1, AT2G05950, AT1G36480, AT5G19880, AT2G04470, AT1G73390, AT5G02740, AT5G02385, ARR9, AT1G11915, AT1G02470, MIR395d, SYP42, CBF1, AT1G48670,
IQD12, AT4G31660, BRXL1, AT5G25757, AT3G06962, LSM3B, AT1G05085, AT1G51405, AT2G38830, D6PK, SWEET11, AT2G19310, NF-YC12, MES14, ATVPS33, AT2G28401, AT2G30060, AT1G65010, NRPB4, ABA2, CYCP3;2, AT5G24060, AT1G22060, AT1G58248, AT1G42980,
AT3G49307, EDA36, PDK, AT4G13590, UKL3, AT2G43160, MEKK1, AT1G36620, AT3G28320, WRKY41, AT3G32200, CIPK7, AT4G13970, SLY2, AT2G28280, AT4G10880, AT1G36763, AT5G08340, AT2G14940, AT3G25030, AT4G04670, AT3G44830, AT4G15720, AT1G06330, AT3G30742,
WOX13, HSFB3, AT5G43000, AT3G29774, AT2G04480, SDG16, AT1G02020, BBX14, AT1G19835, AT2G31520, AT3G29034, AT1G22490, AT4G29240, CYCD4;2, ABA3, AT3G03580, AT2G25975, AT1G07128, AT1G75900, VGDH1, AT1G09200, AT5G51410, AT1G52600, SD1-29, AT1G76770,
NRT2:1, AT3G43090, AT5G01230, AT1G30814, AT3G53010, AT4G39675, ATFP8, SVR7, AT1G75770, PTR6, CESA6, AT5G44940, NAC047, AT4G05080, AT3G50710, AT2G10802, CDC48B, CLPR1, AT5G51570, AT3G15970, AER, AIR9, AT2G05590, AT2G25305, ERF9

Transcription factor: DOF4.5 (AT4G21080)
